# myocardial infarction

Organism: Drosophila melanogaster
Source: Alliance of Genome Resources disease annotations
Evidence codes: IEA electronic annotation

A coronary artery disease characterized by myocardial cell death (myocardial necrosis) due to prolonged ischaemia.

Associated genes (240):
- arr: implicated via orthology, IEA based on LRP6 (Hsa)
- ItgaPS4: implicated via orthology, IEA based on ITGA2 (Hsa)
- Spn88Ea: implicated via orthology, IEA based on AGT (Hsa), Agt (Rno); IEA based on AGT (Hsa)
- mew (multiple edematous wings): marker via orthology, IEA based on Itga3 (Rno)
- spo: implicated via orthology, IEA based on Cyp1b1 (Rno)
- mys (myospheroid): implicated via orthology, IEA based on ITGB3 (Hsa), Itgb1 (Rno); IEA based on ITGB3 (Hsa) | marker via orthology, IEA based on Itgb3 (Rno)
- CG6431 (uncharacterized protein): implicated via orthology, IEA based on LIPG (Hsa), LPL (Hsa)
- kay: marker via orthology, IEA based on Fos (Rno)
- Smox: marker via orthology, IEA based on Smad2 (Rno)
- CG5665: implicated via orthology, IEA based on LIPG (Hsa), LPL (Hsa)
- cnc (cap-n-collar): implicated via orthology, IEA based on Nfe2l2 (Rno)
- CG10163: implicated via orthology, IEA based on LIPG (Hsa), LPL (Hsa)
- Pde11: implicated via orthology, IEA based on Pde5a (Rno)
- Fas2: marker via orthology, IEA based on Ncam1 (Rno)
- Fatp2: marker via orthology, IEA based on Slc27a1 (Rno)
- Hph: marker via orthology, IEA based on Egln1 (Rno), Egln3 (Rno)
- CatB: marker via orthology, IEA based on Cat (Rno)
- Rrp1 (Recombination repair protein 1): implicated via orthology, IEA based on APEX1 (Hsa)
- scb: implicated via orthology, IEA based on ITGA2 (Hsa)
- eg: implicated via orthology, IEA based on ESR1 (Hsa)
- nmo: marker via orthology, IEA based on Nlk (Rno)
- rad50: implicated via orthology, IEA based on Rad50 (Rno)
- Utx: marker via orthology, IEA based on Kdm6a (Rno)
- Nepl12: marker via orthology, IEA based on ECE1 (Hsa)
- Ak1 (Adenylate kinase 1): marker via orthology, IEA based on Ak1 (Rno)
- Prosalpha1: implicated via orthology, IEA based on PSMA6 (Hsa)
- mnb: marker via orthology, IEA based on Dyrk1a (Rno)
- AstC-R2: implicated via orthology, IEA based on Oprd1 (Rno), Oprk1 (Rno)
- S6k: marker via orthology, IEA based on Rps6kb1 (Rno)
- Plc21C: marker via orthology, IEA based on Plcb1 (Rno), Plcb3 (Rno)
- Cht10: marker via orthology, IEA based on CHI3L1 (Hsa)
- CG10298 (uncharacterized protein): marker via orthology, IEA based on Pebp1 (Rno)
- mfas: marker via orthology, IEA based on Postn (Rno)
- Spn28Dc: implicated via orthology, IEA based on Serpine1 (Rno); IEA based on SERPINE1 (Hsa)
- CycA: marker via orthology, IEA based on Ccna2 (Rno)
- AnxB10: marker via orthology, IEA based on Anxa5 (Rno)
- mt:ND2 (mitochondrial NADH-ubiquinone oxidoreductase chain 2): implicated via orthology, IEA based on MT-ND2 (Hsa)
- Med: marker via orthology, IEA based on Smad4 (Rno)
- Mdr50: implicated via orthology, IEA based on ABCB1 (Hsa)
- ATPsyndelta (ATP synthase, delta subunit): marker via orthology, IEA based on Atp5f1d (Rno)
- CG31928 (uncharacterized protein): marker via orthology, IEA based on REN (Hsa)
- CG10116 (uncharacterized protein): implicated via orthology, IEA based on LIPG (Hsa), LPL (Hsa)
- bsk: marker via orthology, IEA based on Mapk8 (Rno)
- Sod1: implicated via orthology, IEA based on SOD1 (Hsa)
- Akt: implicated via orthology, IEA based on Akt1 (Rno) | marker via orthology, IEA based on AKT1 (Hsa)
- CaMKII: marker via orthology, IEA based on Camk2d (Rno)
- CG8299: implicated via orthology, IEA based on KLK1 (Hsa)
- pnr: implicated via orthology, IEA based on Gata4 (Rno)
- porin: implicated via orthology, IEA based on Vdac2 (Rno)
- Hasp: implicated via orthology, IEA based on APOH (Hsa), Apoh (Rno)
- PKD: marker via orthology, IEA based on Prkd1 (Rno)
- Drice: marker via orthology, IEA based on Casp3 (Rno)
- CG31832: marker via orthology, IEA based on Fgg (Rno)
- Atg7: marker via orthology, IEA based on Atg7 (Rno)
- CG31954: implicated via orthology, IEA based on KLK1 (Hsa)
- LRP1: implicated via orthology, IEA based on LRP1 (Hsa)
- Ork1: marker via orthology, IEA based on Kcnk2 (Rno)
- Decay: marker via orthology, IEA based on Casp3 (Rno)
- Nepl5: marker via orthology, IEA based on ECE1 (Hsa)
- CG13473: marker via orthology, IEA based on TXN (Hsa)
- CG10226: implicated via orthology, IEA based on ABCB1 (Hsa)
- Ance-2: implicated via orthology, IEA based on ACE (Hsa)
- CG18258: implicated via orthology, IEA based on LIPG (Hsa), LPL (Hsa)
- cact: marker via orthology, IEA based on Nfkbia (Rno)
- Spn42Dd: implicated via orthology, IEA based on AGT (Hsa); IEA based on AGT (Hsa), Agt (Rno)
- Spn28Da: implicated via orthology, IEA based on AGT (Hsa); IEA based on AGT (Hsa), Agt (Rno)
- Aldh: implicated via orthology, IEA based on ALDH2 (Hsa)
- Mmp2: marker via orthology, IEA based on Mmp14 (Rno) | implicated via orthology, IEA based on MMP14 (Hsa)
- Spn43Aa: implicated via orthology, IEA based on AGT (Hsa), Agt (Rno); IEA based on AGT (Hsa)
- CG6788 (uncharacterized protein): implicated via orthology, IEA based on FGB (Hsa)
- kdn: implicated via orthology, IEA based on Cs (Rno)
- Cht9: marker via orthology, IEA based on CHI3L1 (Hsa)
- Try29F (Trypsin 29F): implicated via orthology, IEA based on KLK1 (Hsa)
- CG31926: marker via orthology, IEA based on REN (Hsa)
- rgn: implicated via orthology, IEA based on OLR1 (Hsa)
- hop: implicated via orthology, IEA based on Jak2 (Rno)
- Lamp1 (Lamp1): marker via orthology, IEA based on Lamp2 (Rno)
- Idgf4: marker via orthology, IEA based on CHI3L1 (Hsa)
- InR: marker via orthology, IEA based on Igf1r (Rno)
- Acsx2: marker via orthology, IEA based on Slc27a6 (Rno)
- Marf: marker via orthology, IEA based on Mfn2 (Rno)
- CG13748: marker via orthology, IEA based on Tfpi (Rno)
- amon: implicated via orthology, IEA based on PCSK2 (Hsa)
- CG7140: marker via orthology, IEA based on G6pd (Rno)
- Opa1: marker via orthology, IEA based on Opa1 (Rno)
- Cyp303a1: implicated via orthology, IEA based on CYP2J2 (Hsa)
- Nos: implicated via orthology, IEA based on NOS3 (Hsa), Nos3 (Rno); IEA based on NOS3 (Hsa) | marker via orthology, IEA based on Nos2 (Rno), Nos3 (Rno)
- fz: marker via orthology, IEA based on Fzd2 (Rno)
- Spn38F: implicated via orthology, IEA based on AGT (Hsa); IEA based on AGT (Hsa), Agt (Rno)
- Sod3: implicated via orthology, IEA based on SOD1 (Hsa)
- zfh1: marker via orthology, IEA based on Zeb2 (Rno)
- vn: marker via orthology, IEA based on Nrg1 (Rno) | implicated via orthology, IEA based on NRG1 (Hsa)
- CG14740: implicated via orthology, IEA based on Cs (Rno)
- hh (hedgehog): implicated via orthology, IEA based on Shh (Rno)
- CG10749: implicated via orthology, IEA based on Mdh2 (Rno)
- fzo: marker via orthology, IEA based on Mfn2 (Rno)
- Trx2: marker via orthology, IEA based on TXN (Hsa)
- Prosalpha1R: implicated via orthology, IEA based on PSMA6 (Hsa)
- BNIP3: marker via orthology, IEA based on Bnip3 (Rno)
- Ance-5: implicated via orthology, IEA based on ACE (Hsa)
- Hsp60B: marker via orthology, IEA based on Hspd1 (Rno)
- Nepl7: marker via orthology, IEA based on ECE1 (Hsa)
- CG5162: implicated via orthology, IEA based on LIPG (Hsa), LPL (Hsa)
- Idgf5: marker via orthology, IEA based on CHI3L1 (Hsa)
- CkIIalpha (casein kinase IIalpha): marker via orthology, IEA based on Csnk2a1 (Rno)
- Spn27A: implicated via orthology, IEA based on AGT (Hsa); IEA based on AGT (Hsa), Agt (Rno)
- Spn28Db: implicated via orthology, IEA based on AGT (Hsa)
- Mondo: implicated via orthology, IEA based on MLXIPL (Hsa)
- Ccn (Ccn): marker via orthology, IEA based on CCN1 (Hsa); IEA based on Ccn2 (Rno)
- tup: implicated via orthology, IEA based on ISL1 (Hsa)
- Cyp305a1: implicated via orthology, IEA based on CYP2J2 (Hsa)
- CG31183: implicated via orthology, IEA based on NPR1 (Hsa)
- Nepl14: marker via orthology, IEA based on ECE1 (Hsa)
- Eph (Eph receptor tyrosine kinase): marker via orthology, IEA based on Ephb1 (Rno)
- CG17139: implicated via orthology, IEA based on Vdac2 (Rno)
- Snmp1: implicated via orthology, IEA based on Cd36 (Rno)
- CG13282: implicated via orthology, IEA based on LIPG (Hsa), LPL (Hsa)
- tsr: implicated via orthology, IEA based on Cfl1 (Rno)
- Ance-3: implicated via orthology, IEA based on ACE (Hsa); IEA based on Ace2 (Rno)
- nec: implicated via orthology, IEA based on AGT (Hsa); IEA based on AGT (Hsa), Agt (Rno)
- LpR1: implicated via orthology, IEA based on LRP8 (Hsa)
- Tak1: marker via orthology, IEA based on Map3k7 (Rno)
- CG10748: implicated via orthology, IEA based on Mdh2 (Rno)
- Pu: marker via orthology, IEA based on Gch1 (Rno)
- Spn28F: implicated via orthology, IEA based on AGT (Hsa), Agt (Rno); IEA based on AGT (Hsa)
- daw: marker via orthology, IEA based on Inhba (Rno)
- CG31661: marker via orthology, IEA based on REN (Hsa)
- Gel: marker via orthology, IEA based on GSN (Hsa); IEA based on Gsn (Rno)
- Spn47C: implicated via orthology, IEA based on AGT (Hsa); IEA based on AGT (Hsa), Agt (Rno)
- Zw: marker via orthology, IEA based on G6pd (Rno)
- Ho: marker via orthology, IEA based on Hmox1 (Rno)
- spok: implicated via orthology, IEA based on Cyp1b1 (Rno)
- SPARC: marker via orthology, IEA based on Sparc (Rno)
- CG9593: implicated via orthology, IEA based on FGB (Hsa)
- CG32264: implicated via orthology, IEA based on PHACTR1 (Hsa) | marker via orthology, IEA based on PHACTR1 (Hsa), Phactr1 (Rno)
- fabp: marker via orthology, IEA based on FABP3 (Hsa)
- Sod2: marker via orthology, IEA based on SOD2 (Hsa), Sod2 (Rno) | implicated via orthology, IEA based on Sod2 (Rno)
- Spn42Dc: implicated via orthology, IEA based on Agt (Rno)
- CG34448: implicated via orthology, IEA based on LIPG (Hsa), LPL (Hsa)
- sro: marker via orthology, IEA based on Hsd11b2 (Rno)
- Takl1: marker via orthology, IEA based on Map3k7 (Rno)
- gskt: implicated via orthology, IEA based on Gsk3b (Rno)
- Idgf3: marker via orthology, IEA based on CHI3L1 (Hsa)
- Snmp2 (Sensory neuron membrane protein 2): implicated via orthology, IEA based on Cd36 (Rno)
- SF2: implicated via orthology, IEA based on Srsf1 (Rno)
- CG17140: implicated via orthology, IEA based on Vdac2 (Rno)
- dsh: marker via orthology, IEA based on Dvl1 (Rno)
- Tehao: implicated via orthology, IEA based on TLR4 (Hsa)
- LpR2: implicated via orthology, IEA based on LRP8 (Hsa)
- sgg: implicated via orthology, IEA based on Gsk3b (Rno)
- bt: marker via orthology, IEA based on Ttn (Rno)
- babo: marker via orthology, IEA based on Tgfbr1 (Rno)
- CG13950: implicated via orthology, IEA based on LGALS2 (Hsa)
- Spn28B: implicated via orthology, IEA based on AGT (Hsa); IEA based on AGT (Hsa), Agt (Rno)
- Spn55B: implicated via orthology, IEA based on AGT (Hsa); IEA based on AGT (Hsa), Agt (Rno)
- CG18641: implicated via orthology, IEA based on LIPG (Hsa), LPL (Hsa)
- AnxB9: marker via orthology, IEA based on ANXA5 (Hsa), Anxa5 (Rno) | implicated via orthology, IEA based on ANXA5 (Hsa)
- Nep3 (Neprilysin 3): marker via orthology, IEA based on ECE1 (Hsa)
- Mdh2 (Malate dehydrogenase 2): implicated via orthology, IEA based on Mdh2 (Rno)
- Cat: marker via orthology, IEA based on Cat (Rno)
- Col4a1: implicated via orthology, IEA based on COL4A1 (Hsa)
- Octbeta3R: implicated via orthology, IEA based on Adrb1 (Rno); IEA based on ADRB2 (Hsa) | marker via orthology, IEA based on Adrb2 (Rno)
- TrxT: marker via orthology, IEA based on TXN (Hsa)
- sima: implicated via orthology, IEA based on HIF1A (Hsa) | marker via orthology, IEA based on Hif1a (Rno); IEA based on Epas1 (Rno), Hif1a (Rno)
- Octalpha2R: implicated via orthology, IEA based on ADRA2B (Hsa)
- Mdr49: implicated via orthology, IEA based on ABCB1 (Hsa)
- Fis1 (Fission, mitochondrial 1): marker via orthology, IEA based on Fis1 (Rno)
- ple: implicated via orthology, IEA based on TH (Hsa)
- fw: marker via orthology, IEA based on SELP (Hsa), Selp (Rno); IEA based on SELP (Hsa) | implicated via orthology, IEA based on APOH (Hsa), Apoh (Rno), SELP (Hsa)
- Hsp60C: marker via orthology, IEA based on Hspd1 (Rno)
- Hsp60A: marker via orthology, IEA based on Hspd1 (Rno)
- Acer: implicated via orthology, IEA based on Ace (Rno), Ace2 (Rno); IEA based on ACE (Hsa)
- Spn88Eb: implicated via orthology, IEA based on AGT (Hsa), Agt (Rno); IEA based on AGT (Hsa)
- Pvr (PDGF- and VEGF-receptor related): marker via orthology, IEA based on Flt1 (Rno) | implicated via orthology, IEA based on KDR (Hsa), Kdr (Rno)
- CG18858: implicated via orthology, IEA based on Lcat (Rno)
- bi: marker via orthology, IEA based on Tbx3 (Rno)
- Ance-4: implicated via orthology, IEA based on ACE (Hsa)
- Idgf6 (Imaginal disc growth factor 6): marker via orthology, IEA based on CHI3L1 (Hsa)
- Egfr: marker via orthology, IEA based on Erbb2 (Rno), Erbb4 (Rno)
- AIMP1: marker via orthology, IEA based on Aimp1 (Rno)
- CG6180: marker via orthology, IEA based on Pebp1 (Rno)
- Gclc: implicated via orthology, IEA based on GCLC (Hsa)
- Irk2: implicated via orthology, IEA based on Kcnj2 (Rno)
- nan: implicated via orthology, IEA based on Trpv1 (Rno)
- raskol: implicated via orthology, IEA based on DAB2IP (Hsa)
- dap (dacapo): implicated via orthology, IEA based on Cdkn1b (Rno)
- Fatp3: marker via orthology, IEA based on Slc27a1 (Rno)
- mTor: implicated via orthology, IEA based on Mtor (Rno)
- Mef2: implicated via orthology, IEA based on MEF2A (Hsa), Mef2c (Rno)
- stl: marker via orthology, IEA based on Adamts1 (Rno)
- qua: marker via orthology, IEA based on Gsn (Rno); IEA based on GSN (Hsa)
- Det: marker via orthology, IEA based on Birc5 (Rno)
- Dg: implicated via orthology, IEA based on Dag1 (Rno)
- ATPsynC: marker via orthology, IEA based on ATP5MC2 (Hsa)
- Tl: implicated via orthology, IEA based on TLR4 (Hsa)
- Idgf2: marker via orthology, IEA based on CHI3L1 (Hsa)
- Trxr1: marker via orthology, IEA based on Txnrd1 (Rno)
- Mhc: marker via orthology, IEA based on Myh6 (Rno), Myh7 (Rno)
- Trxr2: marker via orthology, IEA based on Txnrd1 (Rno)
- CG31683 (uncharacterized protein): implicated via orthology, IEA based on Lcat (Rno)
- Ance: implicated via orthology, IEA based on Ace (Rno), Ace2 (Rno); IEA based on ACE (Hsa)
- AnxB11 (Annexin B11): marker via orthology, IEA based on Anxa5 (Rno)
- RyR: implicated via orthology, IEA based on Ryr1 (Rno)
- btn: marker via orthology, IEA based on Meox2 (Rno)
- Spn31A: implicated via orthology, IEA based on AGT (Hsa); IEA based on AGT (Hsa), Agt (Rno)
- Mdr65: implicated via orthology, IEA based on ABCB1 (Hsa)
- Cht7: marker via orthology, IEA based on CHI3L1 (Hsa)
- Octbeta2R: implicated via orthology, IEA based on Adrb1 (Rno); IEA based on ADRB2 (Hsa) | marker via orthology, IEA based on Adrb2 (Rno)
- hts: implicated via orthology, IEA based on ADD1 (Hsa)
- Hr3: marker via orthology, IEA based on RORA (Hsa)
- Dcp-1: marker via orthology, IEA based on Casp3 (Rno)
- yps: marker via orthology, IEA based on Ybx1 (Rno)
- Ask1: implicated via orthology, IEA based on Map3k5 (Rno)
- Spn53F: implicated via orthology, IEA based on AGT (Hsa); IEA based on AGT (Hsa), Agt (Rno)
- Hsp60D: marker via orthology, IEA based on Hspd1 (Rno)
- CkIIbeta: marker via orthology, IEA based on Csnk2b (Rno)
- Sdc: marker via orthology, IEA based on SDC4 (Hsa), Sdc1 (Rno)
- spn-B: implicated via orthology, IEA based on XRCC3 (Hsa)
- EcR: implicated via orthology, IEA based on NR1H3 (Hsa)
- vkg (viking): implicated via orthology, IEA based on COL4A1 (Hsa)
- CG7560: implicated via orthology, IEA based on MTHFR (Hsa)
- Sirt1: marker via orthology, IEA based on Sirt1 (Rno)
- srl: marker via orthology, IEA based on PPARGC1A (Hsa), Ppargc1a (Rno)
- CG8507 (uncharacterized protein): implicated via orthology, IEA based on LRPAP1 (Hsa)
- Actbeta: marker via orthology, IEA based on Inhba (Rno)
- CG3226: marker via orthology, IEA based on Cacybp (Rno)
- Tg: implicated via orthology, IEA based on F13A1 (Hsa)
- dhd: marker via orthology, IEA based on TXN (Hsa)
- sona: marker via orthology, IEA based on Adamts1 (Rno)
- Atg6 (Autophagy-related 6): marker via orthology, IEA based on Becn1 (Rno)
- rl: implicated via orthology, IEA based on Mapk1 (Rno)
- up (upheld): marker via orthology, IEA based on TNNT2 (Hsa)
- Gpxl: marker via orthology, IEA based on GPX1 (Hsa)
- CtsB: marker via orthology, IEA based on Ctsb (Rno)
- Idgf1: marker via orthology, IEA based on CHI3L1 (Hsa)
- Cyp18a1: implicated via orthology, IEA based on CYP2J2 (Hsa); IEA based on CYP2R1 (Hsa)
- Dsp1: implicated via orthology, IEA based on Hmgb1 (Rno)
- Gclm: implicated via orthology, IEA based on GCLM (Hsa)
- CG1640: marker via orthology, IEA based on Gpt (Rno)
- Porin2: implicated via orthology, IEA based on Vdac2 (Rno)

Further genes annotated to more specific terms (14):
- CG4025 (uncharacterized protein)
- key (kenny)
- mt:CoII (mitochondrial Cytochrome c oxidase subunit II)
- ND-SGDH (NADH dehydrogenase (ubiquinone) SGDH subunit)
- org-1 (optomotor-blind-related-gene-1)
- Pten (Phosphatase and tensin homolog)
- ref(2)P (refractory to sigma P)
- Rho1 (Rho1)
- RhoGAP92B (Rho GTPase activating protein at 92B)
- Ric (Ras-related protein interacting with calmodulin)
- SdhB (Succinate dehydrogenase, subunit B (iron-sulfur))
- SdhBL (Succinate dehydrogenase, subunit B (iron-sulfur)-like)
- sl (small wing)
- stg1 (stargazin-like protein)

Identifier: DOID:5844
Synonyms: Cardiovascular Stroke; cardiovascular strokes; heart attack; Heart Attacks; LRP8-RELATED CONDITION; Myocardial Infarct
Parent terms: is a coronary artery disease; is a Myocardial Ischemia
Child terms with annotated genes: acute myocardial infarction (25)
